Organism: Homo sapiens
Source: Harmonizome dataset GeneSigDB Published Gene Signatures
Set type: PubMedID
Association: gene-PubMedID associations by PubMedID of publication reporting gene signature
Measurement: association by data aggregation

Genes (103):
ABCA17P, ABCA5, AHSA2P, AMY1C, ATAD2, BARD1, BTNL9, C18orf54, C5orf34, CAMTA1, CASP8AP2, CAV1, CCHCR1, CCND1, CDC7, CDCA7, CDK3, CDKN2A, CDKN2C, CENPF, CENPK, CEP78, CFAP44, CPAP, CSTF3,
CTTN, DEFB4B, DHFR, DONSON, DTL, E2F7, EP300, EZH2, FANCL, FUBP1, GABPB2, GEN1, GLS2, HELLS, HENMT1, HNRNPU, IL17RB, INTS7, JPX, KIF15, KLHL35, KLK10, KLK9, KNTC1, KRTDAP,
LIG1, LY75, MAP7D2, MCM3, MCM8, MEI1, MEIS1, MIR1182, MIRLET7I, MPHOSPH9, MYB, NAP1L2, NASP, NEMP1, NEURL1B, NOTCH1, NR1D2, PDIK1L, PER3, PIK3R3, PLGLB1, PNISR, PRDM15, PSIP1, PTHLH,
RBBP4, RMI2, RTKN2, SANBR, SLC35E2B, SLF1, SLF2, SLFN13, SMARCA2, STAG3, SYCP2, SYK, SYNGR3, TAF7L, TARDBP, TASOR, TIA1, TM7SF3, TYMS, UHRF1, USP1, WDR76, ZBTB18, ZFR2, ZMAT1,
ZNF367, ZNF789, ZSCAN16

Set: 17510386-Table3
Study: PMID:17510386
Link: http://genesigdb.org/genesigdb/signaturedetail.jsp?signatureId=17510386-Table3
